GO term: BLOC-3 complex
Species: Homo sapiens
Database: Gene Ontology annotations
Description: A protein complex required for the biogenesis of specialized organelles of the endosomal-lysosomal system, such as melanosomes and platelet dense granules. The human complex contains the Hps1 and Hps4 proteins.
Identifier: GO:0031085
Parent terms: is a BLOC complex
Aspect: cellular component
Evidence codes: IBA biological aspect of ancestor; IPI physical interaction

Genes annotated directly (2):
- HPS4 (HPS4 biogenesis of lysosomal organelles complex 3 subunit 2): part of, IPI with HPS1 PMID:12756248; IPI PMID:20048159; IPI with HPS1 PMID:20048159; IPI with HPS1 PMID:23084991; 1 more
- HPS1 (HPS1 biogenesis of lysosomal organelles complex 3 subunit 1): part of, IPI with HPS4 PMID:12756248; IPI PMID:20048159; IPI with HPS4 PMID:20048159; IPI with HPS4 PMID:23084991; 1 more
